Influenza A virus (A/turkey/Wisconsin/1/1966(H9N2)): curated Gene Ontology annotations
Source: UniProt-GOA
Evidence codes: IDA direct assay; ISS sequence or structural similarity

host cell cytoplasm (cellular component, GO:0030430)
- PA (Protein PA-X): located in, ISS

host cell nucleus (cellular component, GO:0042025)
- PA: located in, ISS

immune response (biological process, GO:0006955)
- NA (Neuraminidase): involved in, IDA (occurs in dendritic cell; occurs in bone marrow) PMID:27285980
